Paget disease of bone
Homo sapiens, Rat Genome Database disease ontology annotations

A bone formation disease that has material basis in hyperactive osteoclast which results in abnormal osteoblast bone formation located in skull, located in pelvis, located in vertebral column, located in set of limbs.

Identifier: DOID:5408
Synonyms: osseous Paget's disease; osteitis deformans; Paget's bone disease; Paget's disease of bone; Paget disease, bone; Paget disease of bone, familial
Parent terms: is a hyperostosis
Child terms with annotated genes: inclusion body myopathy with Paget disease of bone and frontotemporal dementia (6); Paget disease of bone 7 (1); Paget disease of bone 2 (2); Paget disease of bone 3 (1); Paget disease of bone 5 (1); Paget disease of bone 6 (1)
Evidence codes: EXP inferred from experiment; IAGP association of genotype and phenotype; ISS sequence or structural similarity

Genes annotated directly (12):
- NUP205 (nucleoporin 205): EXP from CTD PMID:21623375
- INPP5D (inositol polyphosphate-5-phosphatase D): ISS from MouseDO
- OPTN (optineurin): EXP from CTD PMID:20436471; IAGP PMID:20436471
- TNFRSF11B (TNF receptor superfamily member 11b): susceptibility, IAGP PMID:12189164
- CSF1 (colony stimulating factor 1): EXP from CTD PMID:20436471
- TNFRSF11A (TNF receptor superfamily member 11a): EXP from CTD PMID:20436471; IAGP PMID:10615125; ISS from MouseDO
- RIN3 (Ras and Rab interactor 3): EXP from CTD PMID:21623375
- VCP (valosin containing protein): IAGP PMID:15034582
- PML (PML nuclear body scaffold): EXP from CTD PMID:21623375
- SQSTM1 (sequestosome 1): EXP from CTD; IAGP from ClinVar PMID:11473345; IAGP PMID:11992264; 1 more
- DCSTAMP (dendrocyte expressed seven transmembrane protein): EXP from CTD PMID:21623375
- ZNF687 (zinc finger protein 687): EXP from CTD

Further genes annotated to more specific terms (6):
ANXA11 EGF HNRNPA1 HNRNPA2B1 PFN1 TNF
